BFTC-905
Homo sapiens, Enrichr library DepMap WG CRISPR Screens Broad CellLines 2019

Set type: genes whose CRISPR knockout reduces the fitness of a cancer cell line
Resource: https://depmap.org/

Genes (362):
LENG1, TBC1D28, MEN1, TEAD3, TRIR, DNAJC13, MRPL44, CCP110, MRPL30, CENPP, LSM10, STN1, KLF16, EPC2, CHTOP, SSB, ASNS, SNAP29, LIN54, PPP1R14B, UQCC2, WASHC3, PARN, GPR137, WDR83OS,
MTERF4, BOLA2, C19orf38, MOK, HS6ST1, TEPSIN, TRIP13, FLOT1, NUFIP1, ARMC5, HSPA13, KIF22, GAL, DHX29, CEP152, FADD, NDUFB7, NSUN4, H2BC3, BBS1, TFAP4, RBSN, CD2BP2, ZNF24, RBM15,
KMT2B, GABPB1, TUFM, ZNF506, DPPA5, ASF1A, GTSE1, GRHL2, MAP1LC3B, ATP5PF, DPPA2, PCDHA13, FOXL2, SCAF4, PSPC1, STRA13, NDUFS8, TAF1A, MED24, DROSHA, YJEFN3, TEAD4, H2BC18, CCS, NAGLU,
BRD8, LUC7L2, LST1, NPC1L1, ABCG1, BIRC2, GATC, DNAJB6, GTF2I, CMIP, CHKA, PITRM1, CSDE1, RASGRP2, EXOC2, PLEKHN1, GTF2F1, ARID2, TWF1, DPH2, CARS2, ZNF622, GPATCH1, VPS45, ILK,
ASF1B, LTBP3, GATB, DOCK6, ZNF688, H2BC15, IGSF3, IRF2BP2, PROCA1, KRTAP5-9, ZNF629, ANKRD11, FIS1, DDA1, WDR83, MRPS28, IHO1, SHOC2, GTF3C3, SP2, ACACA, SMARCA5, PRODH2, AMBRA1, WASHC5,
VPS72, FANCF, TRAF2, PYGM, BRPF1, MSL1, ELP4, WASHC4, OR4N2, CPAP, GSTP1, MRPL24, COMMD8, ENKD1, STXBP3, RAB10, OXSM, ZNHIT1, CCDC88B, MCRS1, HNRNPUL2, INO80B, P2RY6, CEP97, TM7SF2,
CABP4, ZNF69, RXRA, SLC3A2, MED25, ATG3, PIK3CA, CDK12, PACS1, MAP3K11, TMEM97, CST6, YTHDF2, NSRP1, ZC3HC1, NXT1, OR1E2, RRAGA, RCE1, ACTR3, TGIF1, MARK2, NUP58, CHD1, NDUFAF7,
PCDHGC3, PCDHA4, GPI, GGNBP2, CYP4F11, SEPTIN2, CEP135, OR4A47, RPUSD3, RBM4B, PTDSS1, TSSK4, CLPB, PXN, CS, DCPS, PPP6R3, AXIN1, LEO1, VPS35L, TSSK3, MYL12A, COP1, CTU1, MRPL22,
COQ6, EFR3A, NRAS, FLII, FOSL1, COQ7, UPF3A, BOD1L1, TMEM240, KRT17, ACLY, ATP5PB, NPAS4, LIG3, GRK2, NPIPB6, RAF1, TP53BP1, TRMT10C, IBA57, RBM4, NARS2, CEP295, NACC1, BET1,
MRPS30, POLG, SNRPA, TRIM37, KNTC1, HNRNPA0, OST4, TGFBRAP1, VPS4A, UBIAD1, ADAT3, NEMF, TIPARP, CIT, ODR4, FASN, ACTG1, NAA40, SCYL1, BHLHA15, MRPL1, POLR1G, BTF3, COMMD3, ZC3H13,
DAZAP1, GPR61, TSC22D2, CAMLG, SMARCA4, TM2D2, BPTF, MED16, ITGAV, IRS2, PRAMEF5, TLCD1, MT2A, RPL13A, RPUSD4, SREBF1, FUBP1, FSAF1, IGF1R, UCHL5, MRPL23, BRMS1, PSME2, OPA1, CAND1,
APC, MAD2L1BP, PCNX3, ESPN, COX11, RHOD, YPEL1, LRRC1, MYBPHL, KIFBP, OGFOD1, MEX3A, ACOT12, PPME1, CARM1, RFC1, STX10, DPH1, SNX32, SAMD4B, LYRM2, TP63, TRNAU1AP, NRBF2, CEP55,
NPIPB5, H3C11, FYTTD1, DNAJC19, RHOA, STX4, XRCC1, ARHGEF7, NSD1, DUOXA2, TIMM17A, SLC39A10, FEM1A, HCRTR1, LIMS1, LARP1, GOLGA8N, BRAT1, NDUFS1, TMED10, KIF20B, DNMT1, EAF1, COX18, GPHRA,
NDUFB2, CEPT1, DPF2, CENPF, MRPL46, PTCD1, ADAR, GTF2H2, CCDC51, EPC1, CLPS, CDK2AP2, UBE2S, TOX4, DPH5, SLC25A1, UBE2C, JUNB, TFB1M, GON4L, LCMT2, HMGXB3, CYFIP1, REXO2, TVP23C,
XTBD1, SLBP, USE1, PTMA, SLX1A, TUBA4A, RAB7A, WWTR1, WDR54, MRPS18C, EGLN2, MUS81
